GO term: L-aspartate transmembrane transporter activity
Species: Canis lupus familiaris
Database: Gene Ontology annotations
Description: Enables the transfer of L-aspartate from one side of a membrane to the other. L-aspartate is the anion derived from aspartic acid.
Identifier: GO:0015183
Parent terms: is a acidic amino acid transmembrane transporter activity; is a L-amino acid transmembrane transporter activity; is a C4-dicarboxylate transmembrane transporter activity
Child terms with annotated genes: aspartate:glutamate, proton antiporter activity (1)
Aspect: molecular function
Evidence codes: IBA biological aspect of ancestor; IEA electronic annotation; ISS sequence or structural similarity

Genes annotated directly (4):
- SLC1A1 (solute carrier family 1 member 1): enables, IEA
- SLC1A6 (solute carrier family 1 member 6): enables, IEA; ISS
- SLC25A22 (solute carrier family 25 member 22): enables, IEA
- UCP2 (uncoupling protein 2): enables, IEA; ISS

Genes annotated directly: enables, IBA; IEA (6):
A0A8I3NC10, SLC1A4, SLC1A5, SLC25A12, SLC25A13, SLC25A18
